Kinase: SGK3 (serum/glucocorticoid regulated kinase family member 3)
Organism: Homo sapiens
Source: KEA3, prePPI library
Content: binding partners predicted by PrePPI

Interacting proteins (398):
ABI1, ABL1, ABL2, ACVR1, ACVR1C, AKT1, AKT2, AKT3, ALB, AMHR2, APC, APP, ATM, ATP5F1B, AURKA, AURKC, BAG3, BARD1, BIRC6, BLK, BMPR1B, BMPR2, BMX, BRAF, BRCA1,
BRSK2, BTK, BUB1, CAMK1, CAMK1D, CAMK2A, CAMK2B, CAMK2D, CAMK2G, CAMK4, CAMKK1, CAMKK2, CAPRIN1, CASK, CCNB1, CCNC, CCND1, CCND3, CCNG1, CD28, CDC42, CDC42BPG, CDK1, CDK10, CDK11B,
CDK13, CDK14, CDK15, CDK18, CDK19, CDK2, CDK20, CDK4, CDK6, CDK8, CDK9, CDKL2, CDKL3, CDKN2A, CHEK1, CHEK2, CHUK, CILK1, CIT, CLK2, CLK3, CLK4, CRK, CSNK1A1, CSNK1A1L,
CSNK1D, CSNK1E, CSNK1G1, CSNK1G2, CSNK1G3, CSNK2A1, CSNK2A2, CSNK2A3, CTNNB1, CTR9, CUL3, DAPK1, DAPK2, DAPK3, DCLK1, DCLK3, DDR1, DDR2, DSTYK, DYRK1A, DYRK1B, DYRK4, EGFR, EIF2AK2, EIF2AK4,
EP300, EPHA10, EPHA3, ERBB2, ERBB3, ERBB4, ERN2, ESR1, FER, FGFR1, FGFR2, FGFR4, FOXO1, FRK, FYN, GRB2, GRK2, GRK4, GRK5, GRK6, GSK3A, GSK3B, GUCY2C, HDAC1, HIPK1,
HIPK2, HIPK3, HSP90AA1, HSP90AB1, HSPA4, HSPA5, HSPH1, IGF1R, IKBKB, ILK, INSR, IRAK1, IRAK4, IRS2, ITCH, ITK, JAK1, JAK2, JAK3, KALRN, KIT, KRCC1, KSR1, KSR2, LATS1,
LATS2, LIG4, LIMK1, LMTK1, LRRK1, LTK, LYN, MAK, MAP2K1, MAP2K3, MAP2K4, MAP2K5, MAP2K6, MAP2K7, MAP3K1, MAP3K10, MAP3K11, MAP3K13, MAP3K14, MAP3K15, MAP3K2, MAP3K20, MAP3K21, MAP3K3, MAP3K4,
MAP3K5, MAP3K7, MAP3K8, MAP4K1, MAP4K3, MAP4K5, MAPK1, MAPK14, MAPK15, MAPK3, MAPK4, MAPK6, MAPK8, MAPK9, MAPKAPK2, MAPKAPK5, MARK1, MARK2, MARK3, MAST1, MAST2, MAST3, MAST4, MASTL, MATK,
MINK1, MKNK1, MKNK2, MMS19, MOK, MOS, MYLK, MYO3B, NEDD4L, NEK1, NEK10, NEK11, NEK2, NEK3, NEK4, NEK6, NEK7, NEK9, NFKB1, NHERF2, NLK, NOTCH1, NOTCH2, NPR1, NRBP1,
NRBP2, NRK, NTRK1, NUAK1, NUAK2, OXSR1, PAICS, PAK1, PAK2, PAK3, PAK4, PAK5, PAN3, PDCD6IP, PDGFRA, PDK1, PDPK1, PDPK2P, PHKG1, PHKG2, PIK3CA, PIK3R1, PIK3R4, PIM1, PIM2,
PIM3, PKMYT1, PKN1, PKN2, PKN3, PLCG2, PLK1, PLK2, PLK3, PLK4, PPP2R5A, PRKAA1, PRKAA2, PRKAB1, PRKACA, PRKACB, PRKACG, PRKAR1B, PRKAR2A, PRKAR2B, PRKCA, PRKCB, PRKCD, PRKCE, PRKCG,
PRKCH, PRKCI, PRKCQ, PRKCZ, PRKD1, PRKD2, PRKD3, PRKG2, PRKX, PRP4K, PSMD10, PTEN, PTK2B, PTK6, PTPN11, RAD23B, RAF1, RASA1, RB1, RBL1, RBL2, RET, RHOA, RIOK1, RIOK3,
RIPK1, RIPK2, RIPK3, RNASEL, ROCK1, ROCK2, ROR1, RPS6KA1, RPS6KA2, RPS6KA3, RPS6KA4, RPS6KA5, RPS6KA6, RPS6KB1, RPS6KB2, RPS6KC1, RYK, SBK2, SCYL2, SFN, SGK1, SGK2, SGK3, SIK1, SIK2,
SIK3, SIN3A, SIRT1, SLK, SMAD3, SMAD4, SNCA, SNRK, SNX22, SNX24, SOCS3, SON, SPEG, SQSTM1, SRC, SRPK1, SRPK2, STAT1, STAT5A, STAT5B, STK11, STK16, STK17A, STK17B, STK25,
STK26, STK3, STK32B, STK32C, STK38, STK38L, STK4, STK40, STRADB, SUMO1, SYK, TAOK3, TBCK, TEC, TERF1, TESK2, TEX14, TGFBR1, TLK1, TLK2, TNNI3K, TOR1AIP1, TRAF6, TRIB1, TRIB2,
TRIB3, TSSK2, TTBK1, TTBK2, UBB, UBC, UHMK1, ULK2, ULK4, VAV3, VCP, VRK1, VRK2, VRK3, WNK3, XIAP, YES1, YWHAB, YWHAE, YWHAG, YWHAH, YWHAQ, YWHAZ
